# Factor XII activation

Organism: Macaca mulatta
Source: Gene Ontology annotations
Aspect: biological process
Evidence codes: IEA electronic annotation

Any process that activates Factor XII (Hageman factor). Factor XII is a protein synthesized by the liver that circulates in an inactive form until it encounters collagen or basement membrane or activated platelets (as occurs at the site of endothelial injury). Factor XII then undergoes a conformational change (becoming factor XIIa), exposing an active serine center that can subsequently cleave protein substrates and activate a variety of mediator systems. Factor XII is a participant in the clotting cascade as well as the kinin cascade.

Genes annotated directly (1):
- F12 (coagulation factor XII): involved in, IEA

Identifier: GO:0002542
Synonyms: Hageman factor activation
Parent terms: is a regulation of acute inflammatory response; is a positive regulation of protein processing; part of plasma kallikrein-kinin cascade
Regulates: positively regulates activation of plasma proteins involved in acute inflammatory response
